Organism: Mus musculus (genes given as human orthologs)
Source: Harmonizome dataset MPO Gene-Phenotype Associations
Set type: phenotype
Association: gene-phenotype associations from phenotyping studies of knockout mice
Measurement: association by various assays depending on phenotype

Genes (17):
CYP26A1 EGR2 EN1 FBLN1 GBX2 GLI3 HOXA1 HOXA2 HOXB1 HOXB2 IFT172 LDB1 LMX1A LMX1B MAFB WNT1 ZIC2

Gene set: abnormal rhombomere morphology
any structural anomaly of any of the transiently divided segments of the developing neural tube of vertebrate embryos found within the hindbrain region in the area that will eventually become the rhombencephalon; the rhombomeres appear as a series of slightly constricted swellings in the neural tube, caudal to the cephalic flexure (Mammalian Phenotype Ontology, MP_0000933)
Link: http://www.informatics.jax.org/searches/Phat.cgi?id=MP:0000933
